Organism: Saccharomyces cerevisiae S288C
Source: Alliance of Genome Resources disease annotations
Evidence codes: IEA electronic annotation

Associated genes (1):
- ACT1 (actin): implicated via orthology, IEA based on ACTA1 (Hsa), Acta1 (Mmu)

Disease: nemaline myopathy 3
A nemaline myopathy that has material basis in homozygous, compound heterozygous, or heterozygous mutation in the ACTA1 gene on chromosome 1q42.
Identifier: DOID:0110927
Synonyms: autosomal dominant typical congenital myopathy 2A; congenital myopathy 2A; NEM3; NEM3 MYOPATHY, ACTIN, CONGENITAL, WITH EXCESS OF THIN MYOFILAMENTS,; nemaline myopathy 3, autosomal dominant or recessive; nemaline myopathy caused by mutation in the alpha-actin gene
Parent terms: is a autosomal recessive disease; is a nemaline myopathy
